# Regulatory T(Treg) cell, Kidney

Organism: Homo sapiens
Source: CellMarker 2.0
Tissue: Kidney
Condition: normal

Marker genes (13):
- TNFRSF18 (TNF receptor superfamily member 18): review (PMID 34843404)
- Abcam: experiment (PMID 32217761)
- CD3G (CD3 gamma subunit of T-cell receptor complex): review (PMID 34843404)
- S100A4 (S100 calcium binding protein A4): review (PMID 34843404)
- Ifi27l2a: review (PMID 34843404)
- RGS1 (regulator of G protein signaling 1): review (PMID 34843404)
- ab22510: experiment (PMID 32217761)
- IZUMO1R (IZUMO1 receptor, JUNO): review (PMID 34843404)
- FOXP3 (forkhead box P3): experiment (PMID 32217761)
- CAPG (capping actin protein, gelsolin like): review (PMID 34843404)
- LTB (lymphotoxin beta): review (PMID 34843404)
- IKZF2 (IKAROS family zinc finger 2): review (PMID 34843404)
- TNFRSF4 (TNF receptor superfamily member 4): review (PMID 34843404)

Cell Ontology: CL:0000815
Papers: Identification and validation of dichotomous immune subtypes based on intratumoral immune cells infiltration in clear cell renal cell carcinoma patients. Journal for immunotherapy of cancer 2020 (PMID 32217761) | How Many Cell Types Are in the Kidney and What Do They Do. Annual review of physiology 2021 (PMID 34843404)
